microRNA set: transmembrane receptor protein tyrosine kinase signaling pathway
Species: Mus musculus
Database: miEAA, miRPathDB GO Biological process mature

microRNAs (4):
- mmu-miR-142a-5p
- mmu-miR-151-3p
- mmu-miR-378b
- mmu-miR-463-3p
